Organism: Homo sapiens
Source: Rat Genome Database disease ontology annotations
Evidence codes: EXP inferred from experiment; IAGP association of genotype and phenotype

Genes annotated directly (1):
- NTF4 (neurotrophin 4): EXP from CTD; IAGP from ClinVar; IAGP from OMIM; 1 more

Disease: Glaucoma 1, Open Angle, O
Identifier: DOID:9007746
Synonyms: Glc1o; NTF4-RELATED CONDITION; Primary Open Angle Glaucoma-1O
Parent terms: is a primary open angle glaucoma
